# arrhythmogenic right ventricular dysplasia 13

Organism: Caenorhabditis elegans
Source: Alliance of Genome Resources disease annotations
Evidence codes: IEA electronic annotation

An arrhythmogenic right ventricular dysplasia that has material basis in heterozygous mutation in the CTNNA3 gene on chromosome 10q21.

Associated genes (1):
- hmp-1 (Alpha-catenin-like protein hmp-1;Vinculin): implicated via orthology, IEA based on CTNNA3 (Hsa)

Identifier: DOID:0110084
Synonyms: arrhythmogenic right ventricular cardiomyopathy 13; ARVC13; ARVD13; familial arrhythmogenic right ventricular dysplasia 13
Parent terms: is a arrhythmogenic right ventricular cardiomyopathy; is a autosomal dominant disease
